normal telomere length
Schizosaccharomyces pombe, PomBase single-locus phenotype annotations

A physical cellular phenotype in which telomere length is normal (i.e. indistinguishable from wild type).

Identifier: FYPO:0006515
Parent terms: is a normal subcellular component
Child terms with annotated genes: normal telomere length during vegetative growth (41); normal telomere length during G0 (1)

Genes whose perturbation gives this phenotype (2):
- rap1 (telomere-binding protein Rap1): rap1-F503R (amino_acid_mutation, Not assayed or wild type, gel electrophoresis) PMID:30462301; rap1-D499A,E500A (amino_acid_mutation, Not assayed or wild type, gel electrophoresis) PMID:30462301
- bqt4 (integral nuclear inner membrane protein Bqt4): bqt4-R48E (amino_acid_mutation, Not assayed or wild type, gel electrophoresis) PMID:30462301; bqt4-F46A (amino_acid_mutation, Not assayed or wild type, gel electrophoresis) PMID:30462301; bqt4-F61A (amino_acid_mutation, Not assayed or wild type, gel electrophoresis) PMID:30462301

Further genes annotated to more specific terms (39):
- nse2 (Smc5-6 complex non-SMC SUMO ligase subunit Nse2)
- tel1 (ATM checkpoint kinase)
- cay1 (cactin)
- tsn1 (translin)
- clr4 (histone lysine H3-K9 methyltransferase (Suv39) Clr4)
- clr1 (SHREC complex intermodule linker subunit Clr1)
- bqt2 (bouquet formation protein Bqt2)
- poz1 (protein Poz1)
- nbs1 (Mre11 complex BRCT domain subunit Nbs1)
- rad3 (ATR checkpoint kinase Rad3)
- stn1 (telomere cap complex subunit Stn1)
- clr2 (SHREC complex subunit Clr2)
- mre11 (Mre11 nuclease)
- ccq1 (shelterin complex HEAT repeat subunit Ccq1)
- rad8 (ATP-dependent chromatin remodeller/ubiquitin-protein ligase E3 Rad8)
- chk1 (protein kinase Chk1)
- cdc2 (cyclin-dependent protein kinase Cdk1/Cdc2)
- ebs1 (EST1 family protein)
- lig4 (DNA repair ligase Lig4)
- rik1 (CLRC ubiquitin ligase complex WD repeat protein Rik1)
- ter1 (ncRNA)
- est1 (telomerase regulator Est1)
- tpz1 (telomere-protecting protein)
- clr3 (class 2 histone deacetylase Clr3)
- cds1 (replication checkpoint kinase cds1)
- teb1 (Myb family telomere binding protein)
- dhp1 (5'-3' exoribonuclease Dhp1)
- atg11 (autophagy associated protein kinase regulator Atg11)
- rad21 (mitotic cohesin complex non-SMC subunit Rad21)
- trt1 (telomerase reverse transcriptase Trt1)
- rad52 (DNA recombination mediator Rad52 (previously Rad22))
- pof8 (LARP7 family RNA-binding protein Pof8/Lar7)
- pku70 (Ku domain protein Pku70)
- rad50 (DNA repair protein Rad50)
- swi6 (heterochromatin (HP1) family chromodomain protein Swi6)
- rad54 (DNA repair protein)
- crb2 (DNA repair protein)
- rad1 (checkpoint clamp complex protein Rad1)
- tfx1 (translin family protein)
